GDPD1 (Homo sapiens): relations recorded in MSigDB transcription factor motif sets

GDPD1 has its expression controlled by ESR1; ESRRA; GATA1; LEF1; MAZ; NRF1; SF1.